MP_ABNORMAL_EYE_VASCULATURE_MORPHOLOGY
Mus musculus, MSigDB 2026.2.Mm, Mammalian Phenotype Ontology

any anomaly of the structure or arrangement of blood vessels supplying the eye

Exact source: MP:0031346

Members (465):
2310057M21Rik, 4930444P10Rik, Abca13, Abcg8, Abitram, Actrt3, Adam15, Adam9, Adgrf1, Adora2b, Adsl, Aff2, Ahr, Aif1, Alas1, Aldh1l1, Alpl, Amt, Angpt2, Angptl4, Ankle2, Anks1, Anpep, Anxa3, Aoc1,
Ap1g1, Apoe, Arf3, Arhgap18, Arhgef15, Asb2, Atoh7, Atp10a, Atp13a3, Atp5mc2, Atp6v1h, Atp8b1, Atp9a, Atxn7l3, Awat2, Axin2, Bbox1, Bbs4, Bcap29, Bccip, Bcl2, Bcorl1, Bex2, Bloc1s5, Bltp1,
Bmp4, Bmper, Borcs7, Brd4, Btbd19, Btbd8, C2cd5, Cacna2d4, Calhm4, Cant1, Card14, Cbs, Ccbe1, Ccdc14, Ccdc88a, Ccl2, Ccnt2, Ccr2, Cd163, Cd320, Cd36, Cd44, Cd46, Cd59a, Cd82,
Cdc123, Cdc42ep1, Cdh13, Cdk5rap3, Cdnf, Cep250, Cfap97d1, Cfh, Chic1, Cisd2, Clic4, Cmpk1, Cnga1, Col18a1, Col28a1, Col4a1, Colgalt2, Copb2, Cox14, Cr1l, Crb1, Crx, Cryba1, Cs, Csk,
Csnk1g2, Cstdc3, Cstf3, Cx3cr1, Cyb561, Cyp4f14, Cyp7a1, Cyria, Dbnl, Dcbld2, Ddit4, Dhx16, Dhx40, Dis3, Dkk1, Dll4, Dnai7, Dnajb11, Dnajc27, Dnd1, Dst, Dusp8, Efemp1, Egfl7, Eif3f,
Eif4g1, Elapor1, Elk3, Elovl5, Elp4, Emc8, Eogt, Epc2, Ephx2, Esm1, Etfb, F3, Fads6, Fah, Fam135a, Fam161a, Fam162a, Fancd2, Fbp2, Fbxw17, Fgd5, Fgf13, Fgf23, Fgf9, Fkbp1b,
Fkrp, Flywch2, Fmc1, Fndc3a, Foxk2, Foxn2, Foxn4, Frmd4a, Ftsj1, Fyn, Fzd4, Gabpb2, Galk2, Gapdh, Gdf2, Gdf6, Gdi2, Gfpt2, Ggps1, Gimap7, Gjc3, Gmps, Gna13, Gnat2, Gnb1l,
Gng12, Gpaa1, Gpr25, Gsr, Gt(ROSA)26Sor, Gtf2ird1, Gtpbp2, Gxylt2, H2ax, H4c1, Hcar1, Hcfc2, Hltf, Hnf4a, Hpdl, Hps6, Icam1, Id3, Idua, Ier5l, Ifi27l2a, Ifit1bl2, Ift172, Ift81, Igfbp3,
Il10, Il18, Inhbb, Ins2, Ints15, Ipo8, Iqcm, Ism1, Itgb2, Itgb3, Jade3, Jcad, Jmjd6, Jtb, Kansl1l, Katnal1, Kcng1, Kirrel1, Klhl20, Klhl5, Klk5, Lactb, Lama1, Large1, Large2,
Ldlr, Lef1, Lep, Lfng, Lif, Lig4, Limk2, Lipt1, Lpar6, Lpcat1, Lpgat1, Lpp, Lrfn5, Lrp11, Lrp5, Lrp6, Lrrc38, Lrrc51, Ltbp4, Ly6l, Map3k1, Mapt, Marveld3, Mcph1, Me2,
Me3, Med27, Mertk, Metap1, Mfsd8, Milr1, Mipol1, Mmp2, Mmp7, Mmp9, Mmrn2, Mov10, Mpdz, Mrm2, Msmb, Mtg2, Myo10, Nbas, Ncald, Ndp, Ndufa8, Nfic, Nifk, Nipal2, Nmnat1,
Nos1, Nos1ap, Nos2, Nos3, Nosip, Nostrin, Notch1, Notch2, Notch3, Notch4, Nphp4, Nr2e1, Nrarp, Nrde2, Nrp1, Nsmce1, Ntn4, Nub1, Nudt13, Nup93, Nxn, Optc, Ostf1, Paox, Pard3b,
Pax2, Pbx4, Pcdhb9, Pcp4l1, Pcsk1, Pde6b, Pdgfb, Pdgfrb, Pdhb, Pdhx, Pdia6, Peak1, Per2, Phlpp1, Pias1, Pigq, Pik3ca, Pkig, Plac8, Plat, Plau, Plg, Pnma8b, Pofut2, Pomgnt1,
Pparg, Ppargc1a, Ppfia2, Prickle3, Prkab1, Prkcq, Prkd3, Prom1, Prph2, Prss3b, Ptgs2, Ptp4a1, Ptprb, Rabgap1, Rasa1, Rbpj, Rcn1, Reep3, Rgs9, Rho, Rhob, Rhoj, Rimoc1, Riok3, Rnf10,
Rnf38, Rnps1, Rock2, Rom1, Ror2, Rp1, Rpain, Rpgr, Rpl24, Rras2, Rxylt1, S1pr3, Sash1, Scg5, Scyl1, Sdc2, Sdc4, Sema3e, Septin2, Serpinf1, Sgip1, Shisal1, Shox2, Sirt5, Skic8,
Slc22a7, Slc25a1, Slc25a10, Slc25a24, Slc27a3, Slc44a1, Slc44a3, Slc4a3, Slc4a5, Slc4a7, Slx4, Smoc1, Socs7, Sox2, Sox4, Sox8, Spmip2, Sppl2b, Spryd3, Sptan1, Stoml1, Stra6, Strn4, Stx5a, Syde1,
Syne2, Synrg, Syp, Taok1, Tat, Tax1bp3, Tbx3, Tcirg1, Tgds, Tgfa, Thbs4, Thnsl2, Thop1, Thtpa, Timp3, Tmcc2, Tmeff2, Tmem201, Tnpo2, Tonsl, Tph2, Trappc8, Trim3, Trim31, Trim68,
Trmt1, Trmt2a, Trp53, Tsc1, Tspan12, Tspan8, Tspo, Tspyl5, Ttc17, Ttll13, Tub, Tube1, Tulp1, Ubash3a, Ube2a, Ube3b, Ubr7, Uchl3, Ugt2b38, Unc80, Uroc1, Vegfa, Vldlr, Vstm2l, Vstm4,
Vsx2, Vwa8, Wbp1, Wnt3a, Wsb2, Wwtr1, Xrcc5, Zbtb24, Zdhhc5, Zfc3h1, Zfp280c, Zfp459, Zfp827, Zfp871, Zp3r
